PMC6815046-13073 2019 678 MOESM3 ESM.xlsx-KDM5B-Unnamed 0 KDM5B
Homo sapiens, Enrichr library Rummagene transcription factors

Study: PMC6815046
Set type: gene sets mined from supplementary tables of open-access papers
Resource: https://rummagene.com/

Genes (76):
ABL1, ACTB, ACVR1B, AKT1, ARID2, ATF7IP, BAG6, BAZ1B, BCL11A, CREB1, CRK, CSNK2A1, CSNK2A2, CSNK2A3, CTTNBP2NL, DAB1, DCAF1, DHX9, EHMT1, EIF3A, EIF3F, EIF4B, EP300, FYN, GMEB1,
GTF2I, HDAC2, HP1BP3, ING1, ING2, IRF2BPL, KDM1A, KDM5B, KHDRBS1, MAPK8, MDM2, MTA2, NCOA2, NCOA3, NEDD9, NRAS, NUP153, OXSR1, PAK2, PBRM1, PPP2R1A, PTBP2, RBBP4, RCOR1, RELA,
RPS6KB1, SETDB1, SIAH1, SIN3A, SIRT1, SMAD2, SMAD4, SMARCB1, SMARCC1, SMARCD1, SMURF1, SMURF2, SRC, SUFU, SUMO1, SUMO2, TNPO3, TOP2B, TRIM24, TRIM28, TRIM33, UBC, UBE2I, USP10, XPO5,
YY1
